Organism: Canis lupus familiaris
Source: Gene Ontology annotations
Aspect: cellular component
Evidence codes: IEA electronic annotation; ISS sequence or structural similarity

Genes annotated directly (2):
- IGF1 (insulin like growth factor 1): part of, ISS
- ITGAV (integrin subunit alpha V): part of, IEA

GO term: alphav-beta3 integrin-IGF-1-IGF1R complex
A protein complex that consists of an alphav-beta3 integrin complex bound to insulin-like growth factor-1 (IGF-1) and type I insulin-like growth factor receptor (IGF1R). IGF1R is a heterotetramer that consists of two alpha-subunits and two beta-subunits.
Identifier: GO:0035867
Parent terms: is a plasma membrane protein complex
